Organism: Caenorhabditis elegans
Source: Gene Ontology annotations
Aspect: molecular function
Evidence codes: IBA biological aspect of ancestor; IEA electronic annotation

Genes annotated directly (1):
- pges-2: enables, IEA; IBA

GO term: prostaglandin-E synthase activity
Catalysis of the reaction: prostaglandin H(2) = prostaglandin E(2).
Identifier: GO:0050220
Parent terms: is a intramolecular oxidoreductase activity
